microRNA set: Zik1
Species: Mus musculus
Database: miEAA, miRTarBase mature

microRNAs (2):
- mmu-miR-26a-5p
- mmu-miR-340-5p
